Serum iron measurement
Homo sapiens, DisGeNET, all sources

UMLS: C1318312
Class: Laboratory Procedure

Score 0.1 to 0.3 (17):
ERG, HFE, HLA-DQB1, NOTCH4, TF, TFR2, CMAHP, FIG4, SCGN, SEPTIN9, ESM1, IGLV10-54, CARMIL1, ZFAT, ZDHHC14, TMPRSS6, DTWD2
